Disease: X-linked isolated thrombocytopenia with normal platelets size
Species: Homo sapiens
Database: Orphanet rare diseases and associated genes
Identifier: ORPHA:852
Parent terms: is a Hereditary isolated thrombocytopenia with normal platelets size

Associated genes (1):
- WAS (WASP actin nucleation promoting factor): disease-causing germline mutation(s), PMID:20301357
